Organism: Homo sapiens
Source: ChEA3 tissue library, ovary
Content: genes co-expressed with the factor in samples of this tissue

Co-expressed genes (300):
ZEB2, SMARCA1, ITPR1, SPHKAP, CUL4B, ACSL4, CCDC69, MAP3K5, RHOU, PCNX1, TGM4, APPL2, CCKBR, MGARP, STAR, HSD11B1, HSD3B2, LCN9, ALDH3A2, C2CD2, AASS, SLC47A1, SLC46A3, CYP11A1, PRKX,
ACSS3, PEG3, KLHL4, SLC6A6, KIF13B, HSD3BP1, DHCR24, RP11-1113L8.2, RP11-815D16.1, FLRT2, THBS4, NOBOX, ALAD, TAB3, DPYSL3, TMEM229A, INHA, PRKAR2B, MSMO1, ZFAND5, IRAK3, RGL1, TNFSF11, RUNX2, ADAMTS9,
LHCGR, TRPC3, ZNF189, HSD3BP2, ACP3, RAPGEF4, SCARB1, NR5A2, CYP51A1P2, USP13, CYP51A1, GASK1B, GREB1, PROK1, RPL17P46, RTL9, FHOD3, MRO, SCD, HDC, CMAS, PTGS2, MMD, GATA6, MBOAT4,
GATA4, TCAF1, PPM1L, FKBP5, ELAPOR2, KL, CTB-50E14.5, TMEM200A, LCT, COG6, UBR3, TMX4, SORBS2, GREB1L, PLA2G4A, FOXO1, RNF14, CYP2AB1P, PXYLP1, HIF1A, GLDN, OCRL, LINGO2, ARHGAP20, PCGF5,
CDC14B, IL6ST, JCAD, AC013461.1, CRISPLD2, CHST3, ELOVL5, HMGCR, TCAF2P1, MRAP, PORCN, AOC3, CPM, MFSD6, WIPF3, SIMC1, ME2, AADAC, RHOBTB1, FAM117B, ZIM2, RP5-1055C14.6, PKP2, NKAIN1, RP11-12D5.2,
ST3GAL4, WDR44, PTPRN, CCDC85A, NTS, TECRL, HSPG2, TMEM150C, NPY2R, ECE1, HS2ST1, AMOTL1, BNIP3L, NT5C1A, DCAF12L2, PSD3, SMC6, SDK1, TMEM164, PWWP3B, ABCA6, ABHD5, KIAA1958, PGAP1, ADORA2BP1,
UGP2, ARHGEF6, ABCA8, ATP1A1, AQP2, ELK1, HMGCS1, SOCS5, FOS, RBFOX1, PTPRG, GAPDHP74, RAB11FIP3, NUDT16, SMIM3, GPC6, CSGALNACT1, HERC2P2, PLP1, CD99, TMEM37, LRRC8A, ADPRH, RP1-229K20.5, PDE7B,
C3orf36, ACE2, HPCAL4, FUT4, BBS12, RP11-3B12.4, LCORL, PAM, ANTXR2, SUPT20H, C1orf141, WNK3, RAB20, GRB14, NSG1, CST2, RDX, SEMA3A, MLH3, PHF10, PRRG1, STOM, CNKSR3, SUN2, ABCC4,
SERINC3, ZNF275, FGF12, FNDC4, GNS, TRPC1, CSDC2, GSTA4, SSX2IP, TMEM229B, CDK19, PCSK6, PRKCH, MYO1B, RP11-809N8.5, FLVCR2, NREP, PDCD4, NPTX2, WASF1, CITED1, AKAP11, SRPX, VCF1, MERTK,
MOCOS, PGA5, LAMA2, JADE1, RHBDD2, SRPX2, COBLL1, ANKRD22, KCNT2, NCOA1, CACNA1C, PTPN21, AFF2, PRKD1, ITPRID2, SAMHD1, GSTA10P, TCAF1P1, SLC7A4, DUOX2, NEK7, BMP3, ARHGAP42, USO1, MCL1,
MPP1, SV2A, NPY5R, MCC, C11orf96, SOS2, PLAAT5, IGSF11, PTGES, ATRNL1, GLI3, CLCN6, TBC1D9B, PJA2, NPR3, ENTPD6, CEP120, RP11-446H18.1, JUN, BRINP2, RP11-613M10.8, GRAMD1B, ARHGAP18, FGFBP2, PRKCA,
PPP1R15B, RP11-49I11.3, SMIM14, SLCO2A1, MBNL2, SCML2P2, CYRIA, TRPC6, TBL1X, SLC19A2, RP11-321E2.5, WI2-1896O14.1, ARMCX3, MDFIC, MMP21, PPARG, FOSB, JAKMIP2, HS3ST1, ADAMTS1, SFRP5, DCAF8L2, MAGI1, CYP19A1, SEMA6A

Transcription factor: SETDB2 (SET domain bifurcated histone lysine methyltransferase 2)
